Organism: Homo sapiens
Source: Harmonizome dataset TISSUES Text-mining Tissue Protein Expression Evidence Scores
Set type: tissue
Association: protein-tissue associations from automated text-mining of biomedical literature
Measurement: association by text-mining

Genes (35):
LPO, SERPINB9, DCTD, DCK, BRD4, PTK2B, CHL1, PBX1, LMO2, HCK, CENPV, CDA, CD9, ADA, TCF3, PNP, CDK6, WNT16, LYN, BECN1, CD24, CD22, CD7, BCL2, BCL2L11,
CD19, PTPRC, PODXL, SLC2A1, CDH2, BCR, NT5E, GZMB, SOX4, MAPK3

Gene set: b-cell acute lymphoblastic leukemia cell
A rare subtype consisting of lymphoblasts that express surface immunoglobulins and have a chromosomal translocation similar to that of Burkitt's lymphoma. (BRENDA Tissue and Enzyme Source Ontology, BTO_0001100)
